GO term: phospholipid-translocating ATPase complex
Species: Xenopus laevis
Database: Gene Ontology annotations
Description: A protein complex that functions as a phospholipid-translocating P-Type ATPase.
Identifier: GO:1990531
Synonyms: aminophospholipid translocase complex; APLT complex; P4-ATPase complex; phospholipid flippase complex
Parent terms: is a transporter complex
Aspect: cellular component
Evidence codes: IEA electronic annotation

Genes annotated directly (1):
- atp10b.L (ATPase, class V, type 10B L homeolog): part of, IEA
